Gene list: PMC3136902__F1
Species: Homo sapiens
Database: Harmonizome dataset PFOCR Pathway Figure Associations 2023
Description: IL-1RI signaling (Pathway Figure Optical Character Recognition, )
Study: PMC3136902
Link: https://pfocr.wikipathways.org/figures/PMC3136902__F1.html
Set type: pathway

Genes (9):
- TAB1 (TGF-beta activated kinase 1 (MAP3K7) binding protein 1)
- TOLLIP (toll interacting protein)
- TRAF6 (TNF receptor associated factor 6)
- IRAK1 (interleukin 1 receptor associated kinase 1)
- JUN (Jun proto-oncogene, AP-1 transcription factor subunit)
- MYD88 (MYD88 innate immune signal transduction adaptor)
- IRAK4 (interleukin 1 receptor associated kinase 4)
- SIGIRR (single Ig and TIR domain containing)
- IRAK2 (interleukin 1 receptor associated kinase 2)
